microRNA set: CDH1
Species: Homo sapiens
Database: miEAA, NPInter mature

microRNAs (17):
hsa-miR-1248 hsa-miR-1276 hsa-miR-146a-3p hsa-miR-146b-3p hsa-miR-205-5p hsa-miR-298 hsa-miR-411-3p hsa-miR-4270 hsa-miR-4300 hsa-miR-505-3p hsa-miR-544a hsa-miR-548o-3p hsa-miR-576-3p hsa-miR-628-3p hsa-miR-635 hsa-miR-920 hsa-miR-922
